Disease: Overbite
Species: Rattus norvegicus
Database: Rat Genome Database disease ontology annotations
Description: A malocclusion in which maxillary incisor and canine teeth project over the mandibular teeth excessively. The overlap is measured perpendicular to the occlusal plane and is also called vertical overlap. When the overlap is measured parallel to the occlusal plane it is referred to as overjet.
Identifier: DOID:9008805
Synonyms: Deep Bite; Deep Bites; Dental Overjet; Dental Overjets; Incisor Protrusion; Incisor Protrusions
Parent terms: is a Malocclusion, Angle Class II
Evidence codes: ISO sequence orthology

Genes annotated directly (1):
- Asxl3 (ASXL transcriptional regulator 3): ISO from ClinVar PMID:25741868
